Phenotype: forebrain regionalization
Species: Danio rerio
Database: ZFIN single-gene phenotypes, by affected structure or process
Description: The regionalization process resulting in the creation of areas within the forebrain that will direct the behavior of cell migration in differentiation as the forebrain develops.
Identifier: GO:0021871
Parent terms: is a regionalization; part of forebrain development
Child terms with annotated genes: forebrain anterior/posterior pattern specification (1); forebrain dorsal/ventral pattern formation (2)
Aspect: biological process

Genes whose perturbation gives this phenotype (2):
- boc (BOC cell adhesion associated, oncogene regulated): (process quality) boc<ty54z/ty54z> ZDB-PUB-101201-47
- gli2a (GLI family zinc finger 2a): (process quality) gli2a<ty119/ty119> ZDB-PUB-101201-47

Further genes annotated to more specific terms (2):
- apc (APC regulator of WNT signaling pathway)
- smo (smoothened, frizzled class receptor)
